RQC1
Saccharomyces cerevisiae, YeastEnrichr library PPI Hubs BioGRID 2018

Set type: interaction partners of the named gene

Genes (68):
- RPL8A (60S ribosomal protein eL8 RPL8A)
- SHM1 (glycine hydroxymethyltransferase SHM1)
- RPL16B (60S ribosomal protein uL13 RPL16B)
- RPL28 (60S ribosomal protein uL15 RPL28)
- RPP2A (ribosomal protein P2 RPP2A)
- RPL11A (60S ribosomal protein uL5 RPL11A)
- CCR4 (CCR4-NOT core exoribonuclease subunit CCR4)
- RPL24A (60S ribosomal protein eL24 RPL24A)
- RPL31A (60S ribosomal protein eL31 RPL31A)
- RPS2 (40S ribosomal protein uS5 RPS2)
- ASC1 (40S ribosomal protein RACK1 ASC1)
- SHM2 (glycine hydroxymethyltransferase SHM2)
- RQC1 (Rqc1p)
- RPL4B (60S ribosomal protein uL4 RPL4B)
- RPL21A (60S ribosomal protein eL21 RPL21A)
- PUF3 (mRNA-binding protein PUF3)
- DHH1 (DExD/H-box ATP-dependent RNA helicase DHH1)
- RPL20A (60S ribosomal protein eL20 RPL20A)
- RPL14A (60S ribosomal protein eL14 RPL14A)
- RPL15A (60S ribosomal protein eL15 RPL15A)
- TOM1 (E3 ubiquitin-protein ligase TOM1)
- RPL34A (60S ribosomal protein eL34 RPL34A)
- RPL27A (60S ribosomal protein eL27 RPL27A)
- CRM1 (exportin CRM1)
- RPL17B (60S ribosomal protein uL22 RPL17B)
- ISW1 (chromatin-remodeling ATPase ISW1)
- RPL19A (60S ribosomal protein eL19 RPL19A)
- RPL18A (60S ribosomal protein eL18 RPL18A)
- RPL6A (60S ribosomal protein eL6 RPL6A)
- RPL36A (60S ribosomal protein eL36 RPL36A)
- RPL25 (60S ribosomal protein uL23 RPL25)
- RPL12A (60S ribosomal protein uL11 RPL12A)
- RPL22A (60S ribosomal protein eL22 RPL22A)
- RPL4A (60S ribosomal protein uL4 RPL4A)
- RPL3 (60S ribosomal protein uL3 RPL3)
- NPL4 (nuclear protein localization protein 4)
- RPL17A (60S ribosomal protein uL22 RPL17A)
- NAB2 (mRNA-binding protein NAB2)
- RPL35A (60S ribosomal protein uL29 RPL35A)
- UFD1 (polyubiquitin-binding protein UFD1)
- RPL5 (60S ribosomal protein uL18 RPL5)
- RPL10 (60S ribosomal protein uL16 RPL10)
- RKR1 (ubiquitin-protein ligase RKR1)
- RPL8B (60S ribosomal protein eL8 RPL8B)
- RPS0A (40S ribosomal protein uS2 RPS0A)
- RPL16A (60S ribosomal protein uL13 RPL16A)
- SPT21 (Spt21p)
- RPL38 (60S ribosomal protein eL38 RPL38)
- RPL32 (60S ribosomal protein eL32 RPL32)
- RQC2 (Rqc2p)
- RPL43A (60S ribosomal protein eL43 RPL43A)
- RPP1A (ribosomal protein P1 RPP1A)
- RPP1B (ribosomal protein P1 RPP1B)
- RPL9A (60S ribosomal protein uL6 RPL9A)
- RPL18B (60S ribosomal protein eL18 RPL18B)
- RPL33A (60S ribosomal protein eL33 RPL33A)
- RPL13B (60S ribosomal protein eL13 RPL13B)
- RPL7A (60S ribosomal protein uL30 RPL7A)
- RPL26B (60S ribosomal protein uL24 RPL26B)
- RPL26A (60S ribosomal protein uL24 RPL26A)
- RPL23A (60S ribosomal protein uL14 RPL23A)
- RPL30 (60S ribosomal protein eL30 RPL30)
- UBI4 (ubiquitin)
- RPP2B (ribosomal protein P2 RPP2B)
- RPS19A (40S ribosomal protein eS19 RPS19A)
- RPL6B (60S ribosomal protein eL6 RPL6B)
- RPP0 (60S ribosomal protein uL10 RPP0)
- CDC48 (AAA family ATPase CDC48)
